Organism: Caenorhabditis elegans
Source: WormEnrichr library Coexpression Predicted GO Biological Process 2018
Set type: genes predicted for the term from their co-expression with genes already linked to it

Genes (49):
- pcn-1 (Proliferating cell nuclear antigen)
- snrp-3 (U1 small nuclear ribonucleoprotein C)
- lin-53 (putative histone-binding protein lin-53)
- pmlr-1 (FHA domain-containing protein)
- asd-1 (RRM domain-containing protein)
- hlh-2 (Helix-loop-helix protein hlh-2)
- top-1 (DNA topoisomerase 1)
- tba-1 (Tubulin alpha chain)
- cdk-1 (Cyclin-dependent kinase 1)
- crn-1 (Flap endonuclease 1)
- mcm-7 (DNA replication licensing factor MCM7)
- cdl-1 (Histone RNA hairpin-binding protein)
- lin-65 (ML domain-containing protein;RING-type domain-containing protein;uncharacterized protein)
- vps-72 (Vacuolar protein sorting-associated protein 72 homolog)
- hel-1 (Spliceosome RNA helicase DDX39B homolog)
- bud-31 (Protein BUD31 homolog)
- pen-2 (Gamma-secretase subunit pen-2)
- apc-11 (Anaphase-promoting complex subunit 11)
- ari-1.2 (RBR-type E3 ubiquitin transferase)
- rnp-4 (RNA-binding protein rnp-4)
- kle-2 (Condensin-2 complex subunit kle-2)
- efl-1 (E2F/DP family winged-helix DNA-binding domain-containing protein)
- lin-37 (uncharacterized protein)
- rsp-6 (putative splicing factor, arginine/serine-rich 6)
- wdr-5.1 (WD repeat-containing protein wdr-5.1)
- rpa-2 (Replication protein A C-terminal domain-containing protein)
- set-1 (Histone-lysine N-methyltransferase set-1;SET domain-containing protein)
- swan-1 (WD_REPEATS_REGION domain-containing protein)
- sut-6 (FHA domain-containing protein)
- spr-3 (Suppressor of presenilin protein 3)
- mdf-2 (HORMA domain-containing protein;Mitotic spindle assembly checkpoint protein MAD2A)
- pqbp-1.1 (WW domain-containing protein)
- cyn-10 (Peptidyl-prolyl cis-trans isomerase 10)
- tipn-1 (Protein TIPIN homolog)
- pbrm-1 (Bromo domain-containing protein;HMG box domain-containing protein)
- dpff-1 (Zinc finger protein dpff-1)
- gtf-2F2 (General transcription factor IIF subunit 2)
- pap-1 (Poly(A) polymerase)
- ham-3 (SWI/SNF chromatin-remodeling accessory subunit 1)
- dpy-30 (Dosage compensation protein dpy-30)
- cyb-1 (G2/mitotic-specific cyclin-B1)
- rfc-3 (Replication factor C subunit 3)
- bub-3 (Mitotic checkpoint protein bub-3)
- gut-2 (U6 snRNA-associated Sm-like protein LSm2)
- ran-1 (GTP-binding nuclear protein ran-1)
- kbp-2 (Mediator of RNA polymerase II transcription subunit 21)
- ung-1 (Uracil-DNA glycosylase)
- mis-12 (uncharacterized protein)
- zen-4 (Kinesin-like protein)

Gene list: internal peptidyl-lysine acetylation (GO:0018393)
